MP_ABNORMAL_FEMALE_MEIOSIS
Mus musculus, MSigDB 2026.2.Mm, Mammalian Phenotype Ontology

anomaly in the process of nuclear division that results in ova with one half the normal chromosome number of the original cell

Exact source: MP:0005168

Members (87):
- 1700028K03Rik (RIKEN cDNA 1700028K03 gene)
- Akap1 (A kinase anchor protein 1)
- Ankrd31 (ankyrin repeat domain 31)
- Atm (ataxia telangiectasia mutated)
- Atr (ataxia telangiectasia and Rad3 related)
- Brwd1 (bromodomain and WD repeat domain containing 1)
- Ccnb1ip1 (cyclin B1 interacting protein 1)
- Ccnb3 (cyclin B3)
- Cdc20 (cell division cycle 20)
- Cdc23 (CDC23 cell division cycle 23)
- Cdc25b (cell division cycle 25B)
- Cenpv (centromere protein V)
- Cks2 (CDC28 protein kinase regulatory subunit 2)
- Clspn (claspin)
- Cntd1 (cyclin N-terminal domain containing 1)
- Cpeb1 (cytoplasmic polyadenylation element binding protein 1)
- Dicer1 (dicer 1, ribonuclease type III)
- Dmc1 (DNA meiotic recombinase 1)
- Fbxo43 (F-box protein 43)
- Figla (folliculogenesis specific basic helix-loop-helix)
- Fmn2 (formin 2)
- Fmr1 (fragile X messenger ribonucleoprotein 1)
- Gja4 (gap junction protein, alpha 4)
- Gpr3 (G-protein coupled receptor 3)
- Hormad1 (HORMA domain containing 1)
- Hormad2 (HORMA domain containing 2)
- Hsf1 (heat shock factor 1)
- Hsf2bp (heat shock transcription factor 2 binding protein)
- Lfng (LFNG O-fucosylpeptide 3-beta-N-acetylglucosaminyltransferase)
- Lmna (lamin A)
- Lsm14b (LSM family member 14B)
- Marf1 (meiosis regulator and mRNA stability 1)
- Mei1 (meiotic double-stranded break formation protein 1)
- Meikin (meiotic kinetochore factor)
- Meioc (meiosis specific with coiled-coil domain)
- Meiosin (meiosis initiator)
- Mlh1 (mutL homolog 1)
- Mlh3 (mutL homolog 3)
- Morc2b (microrchidia 2B)
- Mos (Mos proto-oncogene, serine/threonine kinase)
- Msh4 (mutS homolog 4)
- Msh5 (mutS homolog 5)
- Nemp1 (nuclear envelope integral membrane protein 1)
- Nos3 (nitric oxide synthase 3, endothelial cell)
- Nppc (natriuretic peptide type C)
- Npr2 (natriuretic peptide receptor 2)
- Pabpc1l (poly(A) binding protein, cytoplasmic 1-like)
- Patl2 (protein associated with topoisomerase II homolog 2 (yeast))
- Pde3a (phosphodiesterase 3A, cGMP inhibited)
- Prdm9 (PR domain containing 9)
- Rad21 (RAD21 cohesin complex component)
- Rad21l (RAD21-like (S. pombe))
- Rad51c (RAD51 paralog C)
- Rec114 (REC114 meiotic recombination protein)
- Rec8 (REC8 meiotic recombination protein)
- Rspo1 (R-spondin 1)
- Scarb1 (scavenger receptor class B, member 1)
- Sgo2a (shugoshin 2A)
- Smc1b (structural maintenance of chromosomes 1B)
- Spata22 (spermatogenesis associated 22)
- Spdya (speedy/RINGO cell cycle regulator family, member A)
- Spidr (scaffolding protein involved in DNA repair)
- Spin1 (spindlin 1)
- Spo11 (SPO11 initiator of meiotic double stranded breaks)
- Stra8 (stimulated by retinoic acid gene 8)
- Sun1 (Sad1 and UNC84 domain containing 1)
- Syce2 (synaptonemal complex central element protein 2)
- Syce3 (synaptonemal complex central element protein 3)
- Sycp2 (synaptonemal complex protein 2)
- Sycp3 (synaptonemal complex protein 3)
- Tent5b (terminal nucleotidyltransferase 5B)
- Terb1 (telomere repeat binding bouquet formation protein 1)
- Terb2 (telomere repeat binding bouquet formation protein 2)
- Terc (telomerase RNA component)
- Tet1 (tet methylcytosine dioxygenase 1)
- Tex12 (testis expressed 12)
- Trip13 (thyroid hormone receptor interactor 13)
- Trp73 (transformation related protein 73)
- Ubb (ubiquitin B)
- Ube2s (ubiquitin-conjugating enzyme E2S)
- Vrk1 (vaccinia related kinase 1)
- Ythdc2 (YTH domain containing 2)
- Zar1 (zygote arrest 1)
- Zar1l (zygote arrest 1-like)
- Zc3hc1 (zinc finger, C3HC type 1)
- Zcchc8 (zinc finger, CCHC domain containing 8)
- Zcwpw1 (zinc finger, CW type with PWWP domain 1)
